PMC9473489-CTM2-12-e990-s010.xlsx-five UP DEGs list-Unnamed 8
Homo sapiens, Enrichr library Rummagene signatures

Study: PMC9473489
Set type: gene sets mined from supplementary tables of open-access papers
Resource: https://rummagene.com/

Labelled up (16):
- ADM (adrenomedullin)
- ANXA5 (annexin A5)
- CD63 (CD63 molecule)
- CHMP2A (charged multivesicular body protein 2A)
- GALM (galactose mutarotase)
- GLB1L2 (galactosidase beta 1 like 2)
- GSDMA (gasdermin A)
- LRPAP1 (LDL receptor related protein associated protein 1)
- MVB12A (multivesicular body subunit 12A)
- NUAK1 (NUAK family kinase 1)
- SERPINA1 (serpin family A member 1)
- SLC47A1 (solute carrier family 47 member 1)
- SLC47A2 (solute carrier family 47 member 2)
- SLC66A2 (solute carrier family 66 member 2)
- TPST1 (tyrosylprotein sulfotransferase 1)
- UPP1 (uridine phosphorylase 1)
